# Crouzon syndrome

Organism: Saccharomyces cerevisiae S288C
Source: Alliance of Genome Resources disease annotations
Evidence codes: IEA electronic annotation

A craniosynostosis that involves premature fusion of certain skull bones. This early fusion prevents the skull from growing normally and affects the shape of the head and face. The disease is associated with mutations in the FGFR2 gene.

Associated genes (1):
- SNU114 (U5 snRNP GTPase SNU114): implicated via orthology, IEA based on EFTUD2 (Hsa)

Further genes annotated to more specific terms (12):
- CUS1 (U2 snRNP complex subunit CUS1)
- FKH1 (forkhead family transcription factor FKH1)
- HSH49 (U2 snRNP complex subunit HSH49)
- MYO1 (myosin 1)
- RPA135 (DNA-directed RNA polymerase I core subunit RPA135)
- RPA190 (DNA-directed RNA polymerase I core subunit RPA190)
- RPC19 (DNA-directed RNA polymerase core subunit RPC19)
- RPC40 (DNA-directed RNA polymerase core subunit RPC40)
- RPS28A (40S ribosomal protein eS28 RPS28A)
- RPS28B (40S ribosomal protein eS28 RPS28B)
- TSR2 (Tsr2p)
- URA1 (dihydroorotate dehydrogenase)

Identifier: DOID:2339
Synonyms: CFD1; craniofacial dysarthroses; Craniofacial Dysarthrosis; craniofacial dysostoses; Craniofacial Dysostosis; Craniofacial Dysostosis Syndrome
Parent terms: is a craniosynostosis
Child terms with annotated genes: Freeman-Sheldon syndrome (1); Mandibulofacial Dysostosis (12)
